Gene set: nephrolithiasis
Species: Homo sapiens
Database: Harmonizome dataset DISEASES Text-mining Gene-Disease Association Evidence Scores
Description: Formation of stones in the KIDNEY. (Experimental Factor Ontology, EFO_0004253)
Set type: disease
Association: gene-disease associations from automated text-mining of biomedical literature
Measurement: association by text-mining

Genes (189):
CLCN5, PTH, SLC3A1, SLC7A9, SPP1, CHRM3, SLC26A6, APRT, SLC26A1, AGXT, GRHPR, CASR, SLC13A2, CLDN14, SLC2A9, MINDY4, SLC34A3, SLC22A12, AMBP, CLDN16, UMOD, HAO1, PFN3, HAO2, MGAM,
SLC34A1, VDR, SLC13A1, RGS14, CLCNKB, HOGA1, OCRL, HPRT1, EMP1, RCCD1, INMT, SLC4A1, DGKH, SLC2A6, KCNJ1, RIMBP3, GGCX, SLC26A10P, CUBN, ALPG, ALPP, ALPL, CLCN3, ITIH4, SLC12A3,
TRPV5, XDH, ATP6V1B1, LRP2, UGGT2, NHERF1, CYP24A1, BSND, PREPL, FAM20A, SLC9C1, OSTM1, ALB, DNAH8, B2M, MEN1, CLCN4, HGD, PPARGC1B, FGF23, TALDO1, CPN1, GGT1, PCYT2, SLC9B2,
OR2B2, CAMKMT, KL, SLC7A10, ATP6V0A4, CAT, MGP, TRPM7, CARMIL1, SLC13A3, MLEC, SOD2, BGLAP, SLC26A11, PCYT1B, NHERF4, F2, FADS2, TRPV6, ZNF41, CCL2, KIF3B, ZNF81, SLC26A7, NOX4,
AHSG, GPX1, STATH, PPM1B, SLC12A7, CLCN7, AOX1, SLC26A5, SLC17A3, SLC67A1, CALCA, EDA, MTNR1A, TJP1, VKORC1, MAPRE1, SLC26A9, WWP2, LDHAL6A, RNF2, SLC25A20, ORAI1, SLC26A2, CD44, CAPG,
TBX3, GPX5, GPX4, CHRM4, GFER, ZNF365, HLA-DMA, GAST, DECR1, CLCNKA, SDC2, OPLAH, INS, CLCN1, UNG, CHD1, ATP12A, ATP4A, GPI, CD4, CLDN19, POU2F1, FMN2, ACE, RAB5A,
ATP11A, LDHB, FAM131C, NUCLEOLIN, ITPKC, NHERF2, HPD, TFF1, CAV1, TPT1, TFF3, CRP, CA10, HAVCR1, LYZ, PDZK1, KAT5, IMPDH2, ITGA2, NAB2, LCN2, TFE3, PHF12, CLCN6, TAP1,
PLA2G1B, USP9X, FN1, POMC, SLC26A4, ZNF436, CBS, VAMP2, ANO5, HAS3, LDHAL6B, LIG3, SUOX, LARGE1
